Gene set: METHAMPHETAMINE
Species: Homo sapiens
Database: Harmonizome dataset DGIdb Drug Targets 2026
Description: A member of the class of amphetamines in which the amino group of (S)-amphetamine carries a methyl substituent. (Chemical Entities of Biological Interest Ontology, CHEBI_6809)
Link: https://dgidb.org/results?searchType=drug&searchTerms=METHAMPHETAMINE
Set type: drug
Association: protein-drug associations by data aggregation and curation
Measurement: association by data aggregation

Genes (26):
- PICK1 (protein interacting with PRKCA 1)
- GAD2 (glutamate decarboxylase 2)
- DAOA (D-amino acid oxidase activator)
- ANKS1B (ankyrin repeat and sterile alpha motif domain containing 1B)
- ARRB2 (arrestin beta 2)
- DTNBP1 (dystrobrevin binding protein 1)
- SLC18A1 (solute carrier family 18 member A1)
- SLC6A9 (solute carrier family 6 member 9)
- SLC18A2 (solute carrier family 18 member A2)
- TAAR1 (trace amine associated receptor 1)
- DRD4 (dopamine receptor D4)
- MAOB (monoamine oxidase B)
- MAOA (monoamine oxidase A)
- ADRA1B (adrenoceptor alpha 1B)
- DRD3 (dopamine receptor D3)
- SLC6A3 (solute carrier family 6 member 3)
- HTR1A (5-hydroxytryptamine receptor 1A)
- ADRA2B (adrenoceptor alpha 2B)
- SLC6A4 (solute carrier family 6 member 4)
- ADRA2A (adrenoceptor alpha 2A)
- ADRA2C (adrenoceptor alpha 2C)
- ESR1 (estrogen receptor 1)
- ADRA1A (adrenoceptor alpha 1A)
- SLC6A2 (solute carrier family 6 member 2)
- CYP2D6 (cytochrome P450 family 2 subfamily D member 6 (gene/pseudogene))
- DRD2 (dopamine receptor D2)
